growth auxotrophic for histidine
Schizosaccharomyces pombe, PomBase single-locus phenotype annotations

Auxotrophy in which a cell is unable to synthesize histidine, and therefore requires histidine in the medium for vegetative cell growth.

Identifier: FYPO:0002068
Synonyms: growth auxotrophic for histidine during vegetative growth; histidine auxotrophy
Parent terms: is a auxotrophy

Genes whose perturbation gives this phenotype (7):
- his7 (phosphoribosyl-AMP cyclohydrolase/phosphoribosyl-ATP pyrophosphohydrolase His7): his7- (unknown, Not assayed or wild type, cell growth assay) PMID:17248775; his7-366 (amino_acid_mutation, Not assayed or wild type, cell growth assay) PMID:8299169
- his5 (imidazoleglycerol-phosphate dehydratase His5): his5::ura4 (disruption, Null, cell growth assay) PMID:7732725; his5-303 (unknown, Not assayed or wild type, cell growth assay) PMID:8590485; his5- (unknown, Not assayed or wild type, cell growth assay) PMID:17248775
- his4 (imidazoleglycerol-phosphate synthase): his4- (unknown, Not assayed or wild type, cell growth assay) PMID:17248775
- his1 (ATP phosphoribosyltransferase): his1::ura4 (disruption, Null, cell growth assay) PMID:7732725; his1- (unknown, Not assayed or wild type, cell growth assay) PMID:17248775
- his3 (bifunctional histidinol-phosphate aminotransferase/imidazole acetol phosphate transaminase His3): his3- (unknown, Not assayed or wild type, cell growth assay) PMID:17248775; his3-237 (unknown, Not assayed or wild type, cell growth assay) PMID:8159167; his3delta (deletion, cell growth assay) PMID:8159167
- ade10 (bifunctional IMP cyclohydrolase/phosphoribosylaminoimidazolecarboxamideformyltransferase): ade10-424 (amino_acid_mutation, Not assayed or wild type, cell growth assay) PMID:31900332; ade10-68 (amino_acid_mutation, Not assayed or wild type, cell growth assay) PMID:31900332
- his2 (histidinol dehydrogenase His2): his2- (unknown, Not assayed or wild type, cell growth assay) PMID:17248775
